microRNA set: GO0010886 positive regulation of cholesterol storage
Species: Rattus norvegicus
Database: miEAA, miRWalk GO mature

microRNAs (3):
- rno-miR-125a-5p
- rno-miR-455-5p
- rno-miR-125a-3p
